Organism: Mus musculus
Source: Mouse Genome Informatics, Mammalian Phenotype annotations of single-gene genotypes

Genes whose perturbation gives this phenotype (9):
- Tmem107 (transmembrane protein 107): Tmem107<tm1Lex>/Tmem107<tm1Lex> PMID:28954202
- Prdm16 (PR domain containing 16): Prdm16<csp1>/Prdm16<csp1> PMID:20007998
- Hand2 (heart and neural crest derivatives expressed 2): Hand2<tm1Cse>/Hand2<tm1Dsr> PMID:19341725
- Sp8 (trans-acting transcription factor 8): Sp8<tm1Smb>/Sp8<tm1Smb> PMID:23872235
- Pkdcc (protein kinase domain containing, cytoplasmic): Pkdcc<tm1.1Mask>/Pkdcc<tm1.1Mask> PMID:19465597
- Pax9 (paired box 9): Pax9<tm1Rbal>/Pax9<tm1Rbal> PMID:9732271
- Hhat (hedgehog acyltransferase): Hhat<Tg(TFAP2A-cre)1Will>/Hhat<Tg(TFAP2A-cre)1Will> PMID:23055936
- Gli2 (GLI-Kruppel family member GLI2): Gli2<tm1Alj>/Gli2<tm1Alj> PMID:9006072
- Dlg1 (discs large MAGUK scaffold protein 1): Dlg1<Gt(gt1.8geo)1Ber>/Dlg1<Gt(gt1.8geo)1Ber> PMID:11238884

Further genes annotated to more specific terms (44):
- Slc32a1 (solute carrier family 32 (GABA vesicular transporter), member 1)
- Osr2 (odd-skipped related 2)
- Ripk4 (receptor-interacting serine-threonine kinase 4)
- Rspo2 (R-spondin 2)
- Tbx10 (T-box 10)
- Crkl (Crk like proto-oncogene, adaptor protein)
- Hoxa2 (homeobox A2)
- Dhrs3 (dehydrogenase/reductase 3)
- Pdgfc (platelet-derived growth factor, C polypeptide)
- Trps1 (transcriptional repressor GATA binding 1)
- Fgf18 (fibroblast growth factor 18)
- Br (brachyrrhine)
- Prickle1 (prickle planar cell polarity protein 1)
- Ccn2 (cellular communication network factor 2)
- Arhgap29 (Rho GTPase activating protein 29)
- Fgfr1 (fibroblast growth factor receptor 1)
- Golgb1 (golgin B1)
- Tcof1 (treacle ribosome biogenesis factor 1)
- Pitx1 (paired-like homeodomain transcription factor 1)
- Foxf2 (forkhead box F2)
- Fgf9 (fibroblast growth factor 9)
- Sox2 (SRY (sex determining region Y)-box 2)
- Fuz (fuzzy planar cell polarity protein)
- Six2 (sine oculis-related homeobox 2)
- Irf6 (interferon regulatory factor 6)
- Rfng (RFNG O-fucosylpeptide 3-beta-N-acetylglucosaminyltransferase)
- Sox5 (SRY (sex determining region Y)-box 5)
- Jag2 (jagged 2)
- Specc1l (sperm antigen with calponin homology and coiled-coil domains 1-like)
- Tbx2 (T-box 2)
- Wiz (widely-interspaced zinc finger motifs)
- Mnt (max binding protein)
- Loxl3 (lysyl oxidase-like 3)
- Zfhx4 (zinc finger homeodomain 4)
- Tgfb2 (transforming growth factor, beta 2)
- Myh10 (myosin, heavy polypeptide 10, non-muscle)
- Tgfbr3 (transforming growth factor, beta receptor III)
- Ednrb (endothelin receptor type B)
- Ror2 (receptor tyrosine kinase-like orphan receptor 2)
- Memo1 (mediator of cell motility 1)
- Gad1 (glutamate decarboxylase 1)
- Flna (filamin, alpha)
- Gsk3b (glycogen synthase kinase 3 beta)
- sho (shorthead)

Phenotype: abnormal palatal shelf elevation
any anomaly in the process in which the palatal shelves move from a vertical position in the orofacial cavity to a horizontal apposition above the developing tongue
Identifier: MP:0009885
Parent terms: is a cleft secondary palate; is a abnormal palatal shelf morphology
Child terms with annotated genes: failure of palatal shelf elevation (34); delayed palatal shelf elevation (11)
